# polr3b

Organism: Danio rerio
Source: FishEnrichr library GO Biological Process 2018
Set type: genes annotated to a Gene Ontology biological process

Genes (33):
- lnx2a (ligand of numb-protein X 2a)
- suv39h1a (SUV39H1 histone lysine methyltransferase a)
- nup62l (nucleoporin 62 like)
- pctp (phosphatidylcholine transfer protein)
- met (MET proto-oncogene, receptor tyrosine kinase)
- ahctf1 (AT-hook containing transcription factor 1)
- bhlha15 (basic helix-loop-helix family, member a15)
- fgfr2 (fibroblast growth factor receptor 2)
- nipblb (NIPBL cohesin loading factor b)
- klf6a (KLF transcription factor 6a)
- tdgf1 (teratocarcinoma-derived growth factor 1)
- nipbla (NIPBL cohesin loading factor a)
- mgaa (MAX dimerization protein MGA a)
- pwp2h (PWP2 small subunit processome component)
- meis3 (myeloid ecotropic viral integration site 3)
- ap1m1 (adaptor related protein complex 1 subunit mu 1)
- stk11 (serine/threonine kinase 11)
- ppm1kb (protein phosphatase, Mg2+/Mn2+ dependent 1Kb)
- hhex (hematopoietically expressed homeobox)
- srp54 (signal recognition particle 54)
- sdc2 (syndecan 2)
- nol9 (nucleolar protein 9)
- lnx2b (ligand of numb-protein X 2b)
- epas1b (endothelial PAS domain protein 1b)
- ruvbl2 (RuvB-like AAA ATPase 2)
- ap1m2 (adaptor related protein complex 1 subunit mu 2)
- ezh2 (enhancer of zeste 2 polycomb repressive complex 2 subunit)
- isl2a (ISL LIM homeobox 2a)
- isl2b (ISL LIM homeobox 2b)
- rnpc3 (RNA-binding region (RNP1, RRM) containing 3)
- utp25 (UTP25 small subunit processor component)
- myh11a (myosin, heavy chain 11a, smooth muscle)
- smo (smoothened, frizzled class receptor)
